Organism: Homo sapiens
Source: ChEA3 tissue library, prostate
Content: genes co-expressed with the factor in samples of this tissue

Co-expressed genes (300):
TPGS2, HORMAD2, SHISA7, ADD2, LY6K, BTG4, GKN1, KCNQ3, BARHL2, LHX1, CTBP2P4, IGFBPL1, CTBP2P6, TRNP1, SCAF4, NKX2-4, B4GALNT1, SLC25A21, KIRREL2, AXL, SMOX, FOXE1, CYCSP6, CT83, CPNE2,
ZNF280A, COCH, OSMR, CUTC, RNF212, MBIP, SEMA4B, BRDT, RP1-186E20.1, PLAAT1, PDE8A, CH17-8C20.5, NPC1, AKR1E2, MED15, SHISAL1, MARCHF4, PRDM13, UCHL1, OSGIN1, USP44, NCEH1, GRAMD1B, CMIP, RPSAP71,
TEX36, TGM2, HPCAL1, ATP10A, TNFRSF1A, CABYR, MYO3A, VAC14, SLC6A6, RP11-176H8.3, SKAP1, SLC9A5, IL15RA, PI4KAP2, NKX2-1, RFLNB, RHOF, FMNL1, MGAT5B, PDE4A, VAT1, MTRR, SSH1, RAB34, ANKRD13A,
AIFM2, PITPNM2, HMGA1P3, TXNRD1, KCNK15, ATXN2L, HTATIP2, FAM167A, PCDHGB5, CDRT15P14, STX4, MLNR, G6PD, SBK3, PROSER2, MEIS3P1, HOXB8, XXBAC-B444P24.10, RADIL, FHOD1, GPRC5A, CFL2, UBASH3B, SH3KBP1, SHC1,
C11orf86, PARP6, PNMA2, MTCL1, CRIM1, RP11-187C18.4, PATL1, FAM222B, LMO3, TRIP10, CNTNAP1, C20orf141, KRT8P18, ANKRD33B, SIRPAP1, MGLL, PCDHA6, P2RY6, RP11-535M15.2, CSNK2A2, RBMS2, RIMS4, ASPNAT, BEND7, MFF,
MYEOV, TRIM16L, LRRC20, RPL13AP20, PLPPR3, MMP17, L3MBTL4, SNX6, SUSD1, CHRNB1, RUSC2, PRORP, CAMK1D, CELF2, LHFPL4, CTNS, KCND1, CHD8, SLC16A13, TBX20, PRTFDC1, TJP2, GRAPL, KRT18P41, CCDC102A,
MTA3, EPDR1, DAW1, EMID1, RP11-5P18.10, HMGA1, TDRD7, RAB15, KCNN1, CRIPTOP2, SLFN12, MAP7D3, RPL31P11, SFTA3, ADAMTSL5, RELA, RP11-686D22.3, ICAM1, NPLOC4, RP11-208G20.2, YWHAEP7, KIR2DS1, PCGF2, FAM171A1, AATF,
SHB, ARHGAP5, RP4-765C7.2, DBNDD2, AC007325.2, NQO1, PPARD, C19orf33, NNMT, LZTR1, SLC48A1, MEIS3P2, FBXO17, IFNAR2, ACTG1P11, ACTG1P2, EFHD2, HMGA1P5, PTGES, HEATR6, EDIL3, CDC37P1, CIZ1, SRXN1, CTDNEP1,
RP3-407E4.4, CYP2S1, WNT7B, SCFD1, NXN, RPRD1A, WDR1, RP3-407E4.2, B4GALT6, IL27RA, NKX2-8, PALS1, GKN2, DDX19B, MAPRE2, ALDH3B1, PWP2, ZNF574, PTGR1, PTPRE, ARMC7, DDX43, BCAN, DLX4, AMOTL2,
CCNK, BATF2, TPCN1, CACNG6, MAP4K5, RFX7, PALM2AKAP2, RASGEF1C, APBB2, TMEM245, PPP2R2C, AGFG1, TOX2, DMKN, NOB1, RP11-566K11.2, SLC26A10P, GGA3, SLC7A6OS, MFSD12, DMAC2, AMFR, CCDC63, AC009237.16, CIB2,
CALB2, CLCF1, SP2, MYOF, SLC16A5, PLEKHG4, PPRC1, PCDHB6, ZDHHC7, ACTB, MAFG, MPPE1, CAVIN1, PTCHD3P3, TBX4, PXN, FRMD5, RPH3AL, MT1B, KCNH1, SOS2, PNLIPRP2, INF2, TMX1, ADCY3,
FOXA3, PIWIL4, TRIM47, GIT2, GLS, HOXB9, EMILIN2, CSF1, SLC36A4, QNG1, SETD1A, GPAT3, F8A1, PHC1P1, LLGL1, PIP5K1A, MAP3K14, ADORA1, PACS1, C11orf68, RAB31, SPINK4, HEATR5A, RP11-762I7.5, RP11-152F13.10

Transcription factor: HNF1B (HNF1 homeobox B)
